# SB-284847-BT

Organism: Homo sapiens
Source: DSigDB
Evidence: kinase inhibitor profiling, GSK panel

Targets (1):
- MAPK14 (mitogen-activated protein kinase 14): 12.83% of control activity at 0.1uM; 5.05% of control activity at 1uM
